Organism: Homo sapiens
Source: Gene Ontology annotations (part 3 of 3)
Aspect: biological process
Evidence codes: EXP inferred from experiment; IBA biological aspect of ancestor; IC inferred by curator; IDA direct assay; IEA electronic annotation; IGI genetic interaction; IMP mutant phenotype; IPI physical interaction; ISS sequence or structural similarity; NAS non-traceable author statement; TAS traceable author statement

Genes annotated directly, continued:
- SOX4: involved in, IDA PMID:19147588; IMP PMID:20049565; IDA (part of positive regulation of myoblast differentiation) PMID:26291311; IBA; 1 more
- SOX8: involved in, IDA PMID:10662550
- SOX9: involved in, IDA PMID:20530484; IMP (has input PIK3CA) PMID:21367821; IDA (has input COL2A1; occurs in aortic valve) PMID:22110751; IDA PMID:8640233; 1 more
- SP1: involved in, IDA PMID:12169688; IMP (has input BACE1; causally upstream of positive regulation of amyloid-beta formation) PMID:14701757; IGI with NFATC1 (has input MMP14) PMID:14979875; IGI with EGR1 (has input MMP14) PMID:14979875; 10 more
- SP100: involved in, IDA PMID:11909962; IMP (has input CDKN1A; part of DNA damage response, signal transduction by p53 class mediator) PMID:14647468; IDA PMID:16177824
- SP3: involved in, IGI with SP1 (has input MMP14) PMID:14979875; IMP (has input MMP14) PMID:14979875
- SP7: involved in, IDA PMID:18932205; IEA
- SPI1: involved in, IDA PMID:12833137; IDA (has input JDP2) PMID:20139074; IGI with STAT3 (has input CCL2; occurs in hepatocyte; part of interleukin-6-mediated signaling pathway) PMID:24429361; IGI with CEBPA (has input CCL2; occurs in hepatocyte; part of interleukin-6-mediated signaling pathway) PMID:24429361; 10 more
- SPIB: involved in, IMP (has input NCBI_Gene:111519) PMID:10196196
- SPX: involved in, IDA PMID:24517231
- SQSTM1: involved in, TAS PMID:12857745
- SRCAP: involved in, IDA PMID:10347196; IDA (part of cAMP/PKA signal transduction) PMID:11522779; IDA PMID:14500758
- SREBF1: involved in, IDA PMID:12242332; IGI with NR5A1 (has input DGKQ; part of cellular response to cAMP) PMID:23610160; TAS (has input CYP17A1; part of sphingosine-1-phosphate receptor signaling pathway) PMID:23610160; IDA (occurs in hepatocyte; has input RNAcentral:URS00004C7B32_9606) PMID:26437365; 2 more
- SREBF2: acts upstream of or within, IDA PMID:12446768 | involved in, IDA PMID:12242332; IBA
- SRF: acts upstream of or within, IDA PMID:17576768 | involved in, IDA (has input SREBF2; causally upstream of negative regulation of amyloid-beta clearance) PMID:19098903; IDA (has input RNAcentral:URS00004F4657_9606; has input RNAcentral:URS00000D864F_9606) PMID:19578358; IGI with UniProtKB:Q9JM73 (part of cardiac muscle cell myoblast differentiation) PMID:19783823; IDA PMID:3203386; 4 more
- SS18: involved in, IDA PMID:15919756; IBA
- ST18: involved in, IMP PMID:18676404
- STAT1 (signal transducer and activator of transcription 1): involved in, IDA PMID:10820245; IMP (has input XAF1; part of cellular response to interferon-beta; has input XAF1; part of type I interferon-mediated signaling pathway) PMID:18035482; NAS PMID:24058793; IDA PMID:24065129; 2 more
- STAT2: involved in, NAS PMID:24058793; IDA PMID:24065129
- STAT3: involved in, NAS PMID:15864272; IMP (has input HAMP; part of interleukin-6-mediated signaling pathway) PMID:16835372; IMP (occurs in liver; has input HAMP) PMID:16946298; IDA PMID:17324931; 10 more
- STAT4: involved in, NAS PMID:15864272; NAS PMID:24058793
- STAT5A: involved in, NAS PMID:24058793
- STAT5B: involved in, NAS PMID:24058793; ISS
- STAT6: involved in, IMP (has input AICDA; occurs in B cell; part of interleukin-4-mediated signaling pathway) PMID:12574355; NAS PMID:22000020; NAS PMID:24058793; IDA (has input IRF1) PMID:8810328; 1 more
- STING1: involved in, IDA PMID:18818105
- STRN3: involved in, IDA PMID:11570823
- SUPT4H1 (SPT4 homolog, DSIF elongation factor subunit): involved in, IDA PMID:9450929
- SUPT5H (SPT5 homolog, DSIF elongation factor subunit): involved in, IDA PMID:9450929; IEA
- TAF1: involved in, IDA (has input AR; part of cellular response to steroid hormone stimulus) PMID:20181722
- TAF12: involved in, IDA PMID:17264123
- TAF7: involved in, IDA PMID:12676957; IDA PMID:17884155
- TAF9: involved in, IDA PMID:11278372
- TAL1: involved in, IDA PMID:20855495
- TBK1: involved in, IDA PMID:16127453
- TBL1X: involved in, IDA PMID:18193033
- TBL1XR1: involved in, IDA PMID:18193033; IEA
- TBX3: involved in, IMP (occurs in heart; part of cardiac epithelial to mesenchymal transition) PMID:22130515
- TBX5: involved in, IMP PMID:11431700; IDA PMID:29174768; ISS (has input SCN5A; occurs in His-Purkinje system; causally upstream of cell-cell signaling; has input SCN5A; causally upstream of regulation of atrial cardiac muscle cell membrane depolarization); IEA
- TBXT: involved in, IDA (part of cardiac muscle cell myoblast differentiation) PMID:21632880
- TCERG1: involved in, IDA PMID:20215116
- TCF12: involved in, IDA PMID:11802795; IEA
- TCF20: involved in, NAS PMID:10995766; IBA
- TCF3: acts upstream of or within, IDA PMID:16428437 | involved in, IDA PMID:10652346; IDA PMID:10775504; IDA PMID:11802795; IDA PMID:12435739; 5 more
- TCF4: involved in, IEA; ISS PMID:8978694
- TCF7L2: involved in, IDA PMID:19168596; IDA (has input CDH1; part of canonical Wnt signaling pathway) PMID:19443654; IDA PMID:9065401
- TEAD1 (TEA domain transcription factor 1): involved in, IDA PMID:20123905; IMP PMID:25796446; IEA
- TET1: involved in, IDA PMID:21496894; ISS; IBA
- TET2: involved in, IMP PMID:23222540; IMP PMID:23353889; IBA; IEA
- TET3: involved in, IMP PMID:23353889; IBA
- TFAP2A: involved in, IDA PMID:11278550; IDA PMID:20808827; IDA PMID:7555706; IDA (has input IGFBP5) PMID:7559606; 1 more
- TFAP2B: involved in, IDA PMID:12169688; IDA PMID:7555706; IBA
- TFAP2C: involved in, IDA PMID:22735262; IBA
- TFCP2: involved in, IDA (has input TYMS; occurs in fibroblast) PMID:12089154; IBA; IEA
- TFDP1: involved in, IDA PMID:7739537
- TFDP2: involved in, IDA PMID:7739537
- TFE3: involved in, IMP (has input GPNMB; has input ASAH1; has input ACP5; has input FNIP2; has input SULT1C2) PMID:21209915; ISS; IEA
- TFEB: involved in, IDA PMID:19556463; IEA
- TFEC: involved in, IDA PMID:9256061; IEA
- TFR2: involved in, IGI with CD81 (occurs in liver; has input HAMP) PMID:25635054
- TGFB1: involved in, IDA (has input AICDA; part of transforming growth factor beta receptor signaling pathway) PMID:12574355; IDA PMID:18832382; IDA PMID:22073128
- THAP3 (THAP domain containing 3): involved in, IDA PMID:20200153
- THRA: involved in, IDA PMID:1310350; IBA
- THRAP3: acts upstream of or within, IDA PMID:12037571 | involved in, IBA
- THRB: involved in, IDA PMID:26289479; IBA
- TLR2: acts upstream of or within, IDA (part of positive regulation of canonical NF-kappaB signal transduction) PMID:12594207 | involved in, ISS
- TLR4: acts upstream of or within, IDA (part of positive regulation of canonical NF-kappaB signal transduction) PMID:12594207 | involved in, ISS; IEA
- TLX2: involved in, IDA PMID:10869550
- TMF1: involved in, IDA PMID:10428808
- TMPRSS6: involved in, ISS (has input BMP6; occurs in hepatocyte; occurs in Kupffer cell; has input BMP6; occurs in endothelial cell of hepatic sinusoid)
- TNF (tumor necrosis factor): acts upstream of or within, IGI with UniProtKB:Q8K120 PMID:16803872 | involved in, IDA (has input CRHBP) PMID:15345745; IDA (has input VCAM1; occurs in endothelial cell of umbilical vein) PMID:20551324; ISS (part of positive regulation of canonical NF-kappaB signal transduction; occurs in aortic smooth muscle cell); ISS (occurs in brain pericyte); 2 more
- TNFRSF1A: involved in, IMP (part of tumor necrosis factor-mediated signaling pathway) PMID:21410936; ISS
- TNFSF11: acts upstream of, IDA PMID:15304486
- TNIP2: involved in, IDA PMID:12753905
- TNKS: involved in, IDA PMID:19245366
- TOX2: involved in, IDA (has input ETS1; has input IL15; has input TBX21) PMID:25352127
- TOX3: involved in, IDA PMID:21172805
- TP53: acts upstream of or within, IGI with CKAP2 PMID:16061649; IDA PMID:17599062 | involved in, IDA PMID:11672523; IDA PMID:16131611; IDA (has input BAX) PMID:17145718; IMP (has input RGCC) PMID:17146433; 9 more
- TP53BP1: involved in, IMP PMID:17805299; IBA
- TP63: involved in, IDA PMID:20123734; IDA PMID:22521434; IDA PMID:24594668; IDA (has input CCDC3) PMID:28827783; 1 more
- TP73 (tumor protein p73): involved in, IDA PMID:16343436; IDA PMID:18174154; IDA (has input CDKN1A; has input BAX) PMID:18421303; IDA PMID:19490146; 2 more
- TRAF6: involved in, IDA PMID:11751921; NAS (has input IL12B) PMID:22412986
- TRERF1: involved in, IDA (has input CDKN1A; has input CDKN1B) PMID:17015480
- TRIAP1: involved in, IDA PMID:15735003
- TWIST1: involved in, IMP PMID:12270142; IDA PMID:17332325; IEA
- TXK: involved in, IDA PMID:11859127
- UBE2E1: involved in, IDA PMID:16307923
- UBP1: involved in, IDA PMID:8114710
- UHRF1 (ubiquitin like with PHD and ring finger domains 1): involved in, IDA PMID:10646863
- USF1: involved in, IMP PMID:18234320; IMP (part of cellular response to glucose stimulus) PMID:7852331; IDA (part of glucose mediated signaling pathway; has input PKLR) PMID:8576131; ISS (part of glucose mediated signaling pathway; has input FASN); 1 more
- USF2: involved in, IMP (part of cellular response to glucose stimulus) PMID:7852331; IMP PMID:8576131; IMP (part of glucose mediated signaling pathway; has input PKLR) PMID:8576131; ISS (part of glucose mediated signaling pathway; has input FASN); 1 more
- USF3 (upstream transcription factor family member 3): involved in, IDA PMID:33058301; IBA
- UTF1: involved in, IDA PMID:9748258
- VDR: involved in, IMP (has input KRT1; has input LORICRIN; has input FLG) PMID:17082781; IMP (has input BGLAP) PMID:17254542; IDA PMID:20171278; IBA
- VEGFA: involved in, IDA (occurs in endothelial cell of umbilical vein) PMID:18059339; IDA (has input EFNB2; occurs in endothelial cell; occurs in coronary artery; has input HES1; occurs in endothelial cell) PMID:18093989; IMP PMID:18093989; IMP (has input RGCC; part of cellular response to hypoxia) PMID:19652095; 1 more
- VENTX: involved in, IDA (has input CDKN2A) PMID:21325273
- VEZF1: involved in, IDA (has input EDN1) PMID:11504723
- WAS (WASP actin nucleation promoting factor): involved in, IDA PMID:20574068
- WASL: involved in, IDA PMID:16767080
- WBP2: involved in, IMP (happens during cellular response to estrogen stimulus) PMID:23233354
- WNT2 (Wnt family member 2): involved in, IDA PMID:10557084; IDA (occurs in dopaminergic neuron; part of canonical Wnt signaling pathway) PMID:20018874
- WNT3A: involved in, IDA PMID:20723538; ISS (has input CACNA1G)
- WNT5A: involved in, IMP PMID:18174455
- WNT7A: involved in, IDA PMID:12857724
- WNT8A: involved in, ISS (part of anterior/posterior axis specification)
- WT1: involved in, IDA (has input DNMT3A) PMID:23042785
- XBP1: involved in, IDA (has input HSPA5) PMID:11779464; IDA PMID:16461360; IMP PMID:1903538; TAS (causally upstream of positive regulation of phospholipid biosynthetic process; part of response to endoplasmic reticulum stress) PMID:22013210; 6 more
- XCL1: involved in, IDA PMID:10887101
- XRCC6: involved in, IMP PMID:18809223
- YAP1: involved in, IDA PMID:20123905; IDA PMID:25796446; IBA
- YBX1: involved in, IDA PMID:18809583
- YWHAB: involved in, IDA PMID:10869435
- YY1: involved in, IC (has input RNAcentral:URS0000759CF4_9606; occurs in regular atrial cardiac myocyte) PMID:30241939; IC (has input CACNA1C; occurs in regular atrial cardiac myocyte) PMID:30241939; IEA
- YY2: involved in, IDA (has input FOS; has input TP53) PMID:15087442
- ZBED1: involved in, IDA (has input RPS6; has input RPS10; has input RPS12) PMID:17220279
- ZBTB17: involved in, IMP PMID:19160485; IDA PMID:9312026
- ZBTB18: involved in, IDA PMID:25796446
- ZBTB49: involved in, IDA PMID:25245946
- ZC3H12A: involved in, IDA PMID:18364357; IEA
- ZC4H2: acts upstream of or within, IGI with RNF220 PMID:32094113 | involved in, IBA
- ZEB2 (zinc finger E-box binding homeobox 2): involved in, IMP (has input MITF) PMID:24769727; IEA
- ZFHX3: involved in, ISS (has input PDGFRB; has input ITGA8; has input COL3A1)
- ZFP91: involved in, IDA PMID:34936696
- ZFPM2: involved in, IDA PMID:10438528; IBA; IEA
- ZFX: involved in, IDA PMID:24831540
- ZFY: involved in, ISS PMID:32406922
- ZIC3: involved in, IDA PMID:17764085; IBA
- ZMIZ1: involved in, IDA PMID:14609956; IDA PMID:16777850; IDA PMID:26522984; IEA
- ZMIZ2: involved in, IDA PMID:16051670; IEA
- ZNF143: involved in, IDA (has input NCBI_Gene:21454) PMID:10893243; EXP PMID:9009278
- ZNF175: involved in, IDA PMID:17170456
- ZNF212: involved in, IDA PMID:34815492; IEA
- ZNF24: involved in, IDA PMID:11532988
- ZNF263: involved in, IDA PMID:26089202
- ZNF268: involved in, IDA PMID:23091055; IMP PMID:23091055
- ZNF300: involved in, IDA (has input IL2RB) PMID:20585888
- ZNF304: involved in, IDA PMID:26081979
- ZNF395: involved in, IMP PMID:28316371
- ZNF410: involved in, IMP (has input CHD4; occurs in erythroid lineage cell) PMID:33301730; IDA PMID:33859416
- ZNF593: involved in, IGI with POU2F2 PMID:9115366
- ZNF639 (zinc finger protein 639): involved in, IDA PMID:20484494
- ZNF711: involved in, IDA (has input KDM5C) PMID:31691806
- ZNF746 (zinc finger protein 746): involved in, IDA (has input PCK1) PMID:21376232
- ZNF750: involved in, IDA PMID:22364861; IMP PMID:27907090; IBA
- ZNF76: involved in, IDA (has input NCBI_Gene:21454) PMID:10893243
- ZSCAN21: involved in, IDA PMID:19549071

Genes annotated directly: involved in, IEA (132):
- ALX4 (ALX homeobox 4)
- ANXA2 (annexin A2)
- ARID3A (AT-rich interaction domain 3A)
- ATOX1 (antioxidant 1 copper chaperone)
- BACH1 (BTB domain and CNC homolog 1)
- BARHL1 (BarH like homeobox 1)
- BARHL2 (BarH like homeobox 2)
- BATF (basic leucine zipper ATF-like transcription factor)
- CAMTA1 (calmodulin binding transcription activator 1)
- CARF (calcium responsive transcription factor)
- CEBPD (CCAAT enhancer binding protein delta)
- CLOCK (clock circadian regulator)
- CREB3L2 (cAMP responsive element binding protein 3 like 2)
- DMRT2 (doublesex and mab-3 related transcription factor 2)
- DRD2 (dopamine receptor D2)
- DVL1P1 (dishevelled segment polarity protein 1 pseudogene 1)
- E2F5 (E2F transcription factor 5)
- EBF1 (EBF transcription factor 1)
- EBF2 (EBF transcription factor 2)
- EGLN1 (egl-9 family hypoxia inducible factor 1)
- EGR3 (early growth response 3)
- ELF5 (E74 like ETS transcription factor 5)
- ETV2 (ETS variant transcription factor 2)
- ETV6 (ETS variant transcription factor 6)
- EXOSC9 (exosome component 9)
- EZH1 (enhancer of zeste 1 polycomb repressive complex 2 subunit)
- FBLN5 (fibulin 5)
- FEV (FEV transcription factor, ETS family member)
- FEZF2 (FEZ family zinc finger 2)
- FIGLA (folliculogenesis specific bHLH transcription factor)
- FLI1 (Fli-1 proto-oncogene, ETS transcription factor)
- FOSB (FosB proto-oncogene, AP-1 transcription factor subunit)
- FOXD1 (forkhead box D1)
- FOXL2 (forkhead box L2)
- FOXN1 (forkhead box N1)
- FOXO6 (forkhead box O6)
- GBX2 (gastrulation brain homeobox 2)
- GCM2 (GCM transcription factor 2)
- GFI1B (growth factor independent 1B transcriptional repressor)
- GMNC (geminin coiled-coil domain containing)
- GSK3A (glycogen synthase kinase 3 alpha)
- HDGF (heparin binding growth factor)
- HEXB (hexosaminidase subunit beta)
- HLTF (helicase like transcription factor)
- HOXA13 (homeobox A13)
- HOXA9 (homeobox A9)
- HOXB5 (homeobox B5)
- HOXC13 (homeobox C13)
- HOXD10 (homeobox D10)
- IKZF3 (IKAROS family zinc finger 3)
- IL5 (interleukin 5)
- ITGA8 (integrin subunit alpha 8)
- KAT6B (lysine acetyltransferase 6B)
- KAT7 (lysine acetyltransferase 7)
- KLF13 (KLF transcription factor 13)
- KLF18 (KLF transcription factor 18)
- LHX2 (LIM homeobox 2)
- LOC122539214 (Zinc finger protein LOC122539214)
- MAF (MAF bZIP transcription factor)
- MAFB (MAF bZIP transcription factor B)
- MAFG (MAF bZIP transcription factor G)
- MECOM (MDS1 and EVI1 complex locus)
- MEOX1 (mesenchyme homeobox 1)
- MSGN1 (mesogenin 1)
- MSX1 (msh homeobox 1)
- MYD88 (MYD88 innate immune signal transduction adaptor)
- MYF5 (myogenic factor 5)
- MYT1L (myelin transcription factor 1 like)
- NELFA (negative elongation factor complex member A)
- NELFE (negative elongation factor complex member E)
- NFKBIZ (NFKB inhibitor zeta)
- NKX2-2 (NK2 homeobox 2)
- NKX2-4 (NK2 homeobox 4)
- NR2E1 (nuclear receptor subfamily 2 group E member 1)
- NR2F1 (nuclear receptor subfamily 2 group F member 1)
- NR6A1 (nuclear receptor subfamily 6 group A member 1)
- ONECUT3 (one cut homeobox 3)
- OVOL2 (ovo like zinc finger 2)
- P2RY1 (purinergic receptor P2Y1)
- PAX5 (paired box 5)
- PAX9 (paired box 9)
- PINK1 (PTEN induced kinase 1)
- PITX1 (paired like homeodomain 1)
- PLAGL2 (PLAG1 like zinc finger 2)
- PRDM12 (PR/SET domain 12)
- PRDM16 (PR/SET domain 16)
- PROP1 (PROP paired-like homeobox 1)
- PTF1A (pancreas associated transcription factor 1a)
- RBPJL (recombination signal binding protein for immunoglobulin kappa J region like)
- REPIN1 (replication initiator 1)
- RFX2 (regulatory factor X2)
- RIT2 (Ras like without CAAX 2)
- RPS3 (ribosomal protein S3)
- S100A10 (S100 calcium binding protein A10)
- S1PR1 (sphingosine-1-phosphate receptor 1)
- SAFB (scaffold attachment factor B)
- SIX2 (SIX homeobox 2)
- SIX3 (SIX homeobox 3)
- SIX4 (SIX homeobox 4)
- SIX5 (SIX homeobox 5)
- SOX10 (SRY-box transcription factor 10)
- SPIC (Spi-C transcription factor)
- STK16 (serine/threonine kinase 16)
- TBX19 (T-box transcription factor 19)
- TBX2 (T-box transcription factor 2)
- TBX20 (T-box transcription factor 20)
- TEAD3 (TEA domain transcription factor 3)
- TEAD4 (TEA domain transcription factor 4)
- TFAP4 (transcription factor AP-4)
- TFCP2L1 (transcription factor CP2 like 1)
- THAP11 (THAP domain containing 11)
- TLR7 (toll like receptor 7)
- TLR9 (toll like receptor 9)
- TLX1 (T cell leukemia homeobox 1)
- UCN (urocortin)
- ZBTB16 (zinc finger and BTB domain containing 16)
- ZBTB35 (zinc finger and BTB domain containing 35)
- ZBTB7B (zinc finger and BTB domain containing 7B)
- ZFAT (zinc finger and AT-hook domain containing)
- ZIC1 (Zic family zinc finger 1)
- ZNF219 (zinc finger protein 219)
- ZNF276 (zinc finger protein 276)
- ZNF292 (zinc finger protein 292)
- ZNF329 (zinc finger protein 329)
- ZNF345 (zinc finger protein 345)
- ZNF485 (zinc finger protein 485)
- ZNF555 (zinc finger protein 555)
- ZNF580 (zinc finger protein 580)
- ZNF597 (zinc finger protein 597)
- ZNF71 (zinc finger protein 71)
- ZNF780B (zinc finger protein 780B)
- ZNF784 (zinc finger protein 784)

Genes annotated directly: involved in, IBA (70):
PPRC1, SOX3, PTMS, ATXN7, PKNOX2, ABRA, KANSL3, LDB2, SRY, MCRS1, GMEB2, CCNK, SSBP2, ASXL3, MEIS3P2, PCBP2, PPARD, ZFPM1, ATOH1, BCLAF3, ASCL3, TEF, FHL5, PTMA, PTOV1,
PAXBP1, NR1D2, HOXA4, SMARCAD1, NEUROD4, MEIS3, KMT2C, LPIN3, OLIG1, NFATC2IP, PCBP1, TFAP2D, LPIN1, NR1D1, BCL9, CYTL1, CHCHD2P9, SS18L1, NEUROG2, CRTC2, OLIG2, SBNO2, SSBP4, MED19, ANKRD23,
SOX7, LMO3, TFAP2E, PLAC8, NFATC2, OLIG3, MED12L, RARB, ATOH8, BHLHE23, SOX14, TAF3, PKNOX1, BCLAF1, BHLHE22, MEIS3P1, BHLHA15, RXRG, WWTR1, PBX4

Genes annotated directly: involved in, ISS; IEA (35):
- CDX2 (caudal type homeobox 2)
- DHX36 (DEAH-box helicase 36)
- DLL1 (delta like canonical Notch ligand 1)
- DLX2 (distal-less homeobox 2)
- DLX3 (distal-less homeobox 3)
- DLX5 (distal-less homeobox 5)
- DMRT1 (doublesex and mab-3 related transcription factor 1)
- EFCAB7 (EF-hand calcium binding domain 7)
- ESRRG (estrogen related receptor gamma)
- FOXN4 (forkhead box N4)
- HES1 (hes family bHLH transcription factor 1)
- HEY2 (hes related family bHLH transcription factor with YRPW motif 2)
- HNF1A (HNF1 homeobox A)
- HYAL2 (hyaluronidase 2)
- MOSPD1 (motile sperm domain containing 1)
- MYDGF (myeloid derived growth factor)
- OSR1 (odd-skipped related transcription factor 1)
- PER1 (period circadian regulator 1)
- PIK3R2 (phosphoinositide-3-kinase regulatory subunit 2)
- POU3F2 (POU class 3 homeobox 2)
- PURB (purine rich element binding protein B)
- RNF10 (ring finger protein 10)
- RORB (RAR related orphan receptor B)
- SFRP2 (secreted frizzled related protein 2)
- SIRT2 (sirtuin 2)
- SOX30 (SRY-box transcription factor 30)
- TBX21 (T-box transcription factor 21)
- TCF15 (transcription factor 15)
- TCF21 (transcription factor 21)
- TLR3 (toll like receptor 3)
- TOX (thymocyte selection associated high mobility group box)
- USP16 (ubiquitin specific peptidase 16)
- WWOX (WW domain containing oxidoreductase)
- ZBED4 (zinc finger BED-type containing 4)
- ZNF609 (zinc finger protein 609)

Genes annotated directly: involved in, ISS (28):
POU2F2, NACA, MCIDAS, AHI1, MLIP, ESRRB, HMGA1, FGFR2, SKI, TNIP1, SLC11A1, AGRN, GLIS1, NKX6-1, NOS1, PRDM15, ESRRA, TGFB3, CNBP, MYF6, TBX1, PRDM4, ZBTB38, OSR2, MKRN2,
NLRP3, ONECUT1, GRIN1

Genes annotated directly: involved in, IBA; IEA (11):
ASCL2, GMEB1, LMO4, MAX, MEIS1, NEUROD2, NEUROD6, PBX3, SOX1, SOX21, SSBP3

Genes annotated directly: involved in, ISS; IBA; IEA (7):
- AKIRIN1 (akirin 1)
- AKIRIN2 (akirin 2)
- CALCOCO1 (calcium binding and coiled-coil domain 1)
- GLIS2 (GLIS family zinc finger 2)
- NEUROG1 (neurogenin 1)
- ZBED3 (zinc finger BED-type containing 3)
- ZGLP1 (zinc finger GATA like protein 1)

Genes annotated directly: involved in, ISS; IBA (6):
- PBX1 (PBX homeobox 1)
- CRTC3 (CREB regulated transcription coactivator 3)
- LPIN2 (lipin 2)
- NFATC4 (nuclear factor of activated T cells 4)
- ASXL1 (ASXL transcriptional regulator 1)
- RARG (retinoic acid receptor gamma)

Complexes and other annotated entities (58):
- RXRalpha-TRalpha nuclear hormone receptor complex: involved in, IDA PMID:1310350
- YAP1-TEAD1 transcription factor complex: involved in, IDA PMID:20123905
- TREX-2 transcription-export complex, CETN3 variant: involved in, NAS PMID:22307388
- RFX gene regulatory complex: involved in, IDA PMID:10938133
- STAT3/STAT5B complex: involved in, NAS PMID:24058793
- NF-kappaB DNA-binding transcription factor complex, p65/p65: involved in, IDA PMID:8246997
- RXRbeta-LXRbeta nuclear hormone receptor complex: involved in, NAS PMID:27011007
- ISGF3 complex: involved in, IDA PMID:24065129
- STAT3 homodimer: involved in, NAS PMID:15864272
- RARalpha-NCOA2 activated retinoic acid receptor complex: involved in, IDA PMID:9430642
- STAT1 homodimer: involved in, NAS PMID:9630226
- General transcription factor TFIIF complex: involved in, IDA PMID:15351637
- NF-kappaB DNA-binding transcription factor complex, p50/p65: involved in, NAS PMID:30205516
- STAT1/STAT4 complex: involved in, NAS PMID:24058793
- Amyloid-beta protein 42 oligomeric complex: involved in, IGI with APP (part of cellular response to amyloid-beta; has input FCGR2B) PMID:23921129
- beta1-catenin - LEF1 complex: involved in, IDA PMID:11751639
- Myb-MuvB transcriptional activation complex: involved in, NAS PMID:22391450
- NF-kappaB DNA-binding transcription factor complex, p50/RelB: involved in, NAS PMID:30205516
- STAT5A/STAT5B complex: involved in, NAS PMID:24058793
- bZIP transcription factor complex, CEBPA-CEBPA: involved in, IDA PMID:11242107
- Piccolo NuA4 histone acetyltransferase complex: involved in, NAS PMID:14966270
- ERalpha-NCOA2 activated estrogen receptor complex: involved in, IDA PMID:11265755
- STAT3/STAT5A complex: involved in, NAS PMID:24058793
- AP-1 transcription factor complex FOS-JUN-NFATC2: involved in, IEA
- bZIP transcription factor complex, ATF3-JUN: involved in, NAS PMID:1406655
- Cyclin C-CDK8 complex: involved in, IDA PMID:15009212
- c-Myb-C/EBPbeta complex: involved in, EXP PMID:11792321
- TREX-2 transcription-export complex, CETN2 variant: involved in, NAS PMID:22307388
- STAT6 homodimer: involved in, NAS PMID:22000020
- RXRalpha-LXRalpha nuclear hormone receptor complex: involved in, IDA PMID:7744246
- RXRalpha-NCOA2 activated retinoic acid receptor complex: involved in, IDA PMID:9430642
- NF-kappaB DNA-binding transcription factor complex, c-Rel/c-Rel: involved in, NAS PMID:30205516
- RXRalpha-RXRalpha retinoic acid receptor complex: involved in, IDA PMID:1309942
- STAT2/STAT6 complex: involved in, NAS PMID:24058793
- Myb-MuvB-FOXM1 transcriptional activation complex: involved in, NAS PMID:22391450
- General transcription factor complex TFIIA: involved in, IDA PMID:10022900
- CCAAT-binding factor complex: involved in, IDA PMID:23332751
- bZIP transcription factor complex, FOS-JUN: involved in, IEA
- NF-kappaB DNA-binding transcription factor complex, p52/c-Rel: involved in, NAS PMID:30205516
- RXRalpha-VDR nuclear hormone receptor complex: involved in, IDA PMID:20171278
- NF-kappaB DNA-binding transcription factor complex, p50/c-Rel: involved in, NAS PMID:30205516
- bZIP transcription factor complex, ATF4-CREBZF: involved in, IDA PMID:16343488
- NF-kappaB DNA-binding transcription factor complex, p52/RelB: involved in, NAS PMID:30205516
- bZIP transcription factor complex, ATF1-CREB1: involved in, IDA PMID:1655749
- PXR-NCOA1 activated nuclear receptor complex: involved in, NAS PMID:12909012
- STAT1/STAT3 complex: involved in, NAS PMID:24058793
- RXRalpha-PXR nuclear receptor complex: involved in, NAS PMID:23602807
- NF-kappaB DNA-binding transcription factor complex, p52/p65: involved in, NAS PMID:30205516
- STAT4 homodimer: involved in, NAS PMID:15864272
- bZIP transcription factor complex, ATF1-ATF1: involved in, IEA
- B-WICH chromatin remodelling complex: involved in, NAS PMID:26044184
- RXRalpha-TRbeta nuclear hormone receptor complex: involved in, IDA PMID:26289479
- CSL-NOTCH1-MAML transcriptional activation complex: involved in, IEA
- MLXIPL (MLX interacting protein like): involved in, NAS PMID:17148476; IEA; ISS PMID:11230181
- MLXIP-MLX transcription factor complex: involved in, NAS PMID:11073985
- STAT3/STAT4 complex: involved in, NAS PMID:24058793
- PPARgamma-NCOA1 activated nuclear receptor complex: involved in, IDA PMID:16373399
- NF-kappaB DNA-binding transcription factor complex, p65/c-Rel: involved in, NAS PMID:30205516

Further genes annotated to more specific terms (56):
- BTBD18 (BTB domain containing 18)
- LARP7 (La ribonucleoprotein 7, transcriptional regulator)
- MED18 (mediator complex subunit 18)
- MED27 (mediator complex subunit 27)
- TOX4 (TOX high mobility group box family member 4)
- PSMC6 (proteasome 26S subunit, ATPase 6)
- MAP2K1 (mitogen-activated protein kinase kinase 1)
- TBP (TATA-box binding protein)
- TAF6 (TATA-box binding protein associated factor 6)
- ELL2 (elongation factor for RNA polymerase II 2)
- TAF5 (TATA-box binding protein associated factor 5)
- NCBP2 (nuclear cap binding protein subunit 2)
- PWWP2B (PWWP domain containing 2B)
- ZMYND8 (zinc finger MYND-type containing 8)
- TAF4 (TATA-box binding protein associated factor 4)
- ICE2 (interactor of little elongation complex ELL subunit 2)
- MED30 (mediator complex subunit 30)
- TAF10 (TATA-box binding protein associated factor 10)
- TAF2 (TATA-box binding protein associated factor 2)
- MED16 (mediator complex subunit 16)
- TAF4B (TATA-box binding protein associated factor 4b)
- ZC3H8 (zinc finger CCCH-type containing 8)
- TAF11 (TATA-box binding protein associated factor 11)
- MED29 (mediator complex subunit 29)
- MED23 (mediator complex subunit 23)
- MED15 (mediator complex subunit 15)
- SUB1 (SUB1 regulator of transcription)
- MED20 (mediator complex subunit 20)
- TAF8 (TATA-box binding protein associated factor 8)
- KAT8 (lysine acetyltransferase 8)
- MED22 (mediator complex subunit 22)
- MED28 (mediator complex subunit 28)
- EAPP (E2F associated phosphoprotein)
- MEPCE (methylphosphate capping enzyme)
- TAF13 (TATA-box binding protein associated factor 13)
- MED7 (mediator complex subunit 7)
- MED24 (mediator complex subunit 24)
- ELL (elongation factor for RNA polymerase II)
- AFF1 (ALF transcription elongation factor 1)
- NCBP1 (nuclear cap binding protein subunit 1)
- WDR82 (WD repeat domain 82)
- PWWP2A (PWWP domain containing 2A)
- MED8 (mediator complex subunit 8)
- PAXIP1 (PAX interacting protein 1)
- PPP1R10 (protein phosphatase 1 regulatory subunit 10)
- MED4 (mediator complex subunit 4)
- MED10 (mediator complex subunit 10)
- MED26 (mediator complex subunit 26)
- MED9 (mediator complex subunit 9)
- ICE1 (interactor of little elongation complex ELL subunit 1)
- HNF1B (HNF1 homeobox B)
- CAND1 (cullin associated and neddylation dissociated 1)
- ZNHIT1 (zinc finger HIT-type containing 1)
- MED11 (mediator complex subunit 11)
- PPP1CA (protein phosphatase 1 catalytic subunit alpha)
- MED31 (mediator complex subunit 31)

GO term: positive regulation of transcription by RNA polymerase II
Any process that activates or increases the frequency, rate or extent of transcription from an RNA polymerase II promoter.
Identifier: GO:0045944
Synonyms: activation of transcription from RNA polymerase II promoter; positive regulation of transcription from Pol II promoter; positive regulation of transcription from RNA polymerase II promoter; stimulation of transcription from RNA polymerase II promoter; up regulation of transcription from RNA polymerase II promoter; up-regulation of transcription from RNA polymerase II promoter
Parent terms: is a regulation of transcription by RNA polymerase II; is a positive regulation of DNA-templated transcription
Regulates: positively regulates transcription by RNA polymerase II
Child terms with annotated genes: carbon catabolite activation of transcription from RNA polymerase II promoter (1); positive regulation of transcription of Notch receptor target (6); positive regulation of transcription elongation by RNA polymerase II (55); positive regulation of transcription initiation by RNA polymerase II (61); positive regulation of snRNA transcription by RNA polymerase II (9)
